# GO0000220 vacuolar proton transporting v type atpase v0 domain

Organism: Homo sapiens
Source: miEAA, miRWalk GO mature

microRNAs (3):
hsa-let-7b-5p, hsa-miR-1-3p, hsa-miR-335-5p
